autoimmune polyendocrine syndrome
Homo sapiens, Alliance of Genome Resources disease annotations

An autoimmune disease of endocrine system characterized by abnormal functioning of the immune system that causes auto-reactivity against endocrine organs.

Identifier: DOID:14040
Synonyms: AIRE deficiencies; AIRE deficiency; APECED; autoimmune polyendocrinopathies; autoimmune polyendocrinopathy; autoimmune polyendocrinopathy, candidiasis, ectodermal dystrophy
Parent terms: is a autoimmune disease of endocrine system
Child terms with annotated genes: autoimmune polyendocrine syndrome type 1 (3); autoimmune polyendocrine syndrome type 2 (3)
Evidence codes: IAGP association of genotype and phenotype; IEA electronic annotation

Associated genes (4):
- AIRE (autoimmune regulator): implicated via orthology, IEA based on Aire (Rno) | implicated, IAGP PMID:9921903
- HLA-DQA1 (major histocompatibility complex, class II, DQ alpha 1): implicated, IAGP PMID:12734793; IAGP PMID:16254435
- HLA-DQB1 (major histocompatibility complex, class II, DQ beta 1): implicated, IAGP PMID:16254435
- HLA-DRB1 (major histocompatibility complex, class II, DR beta 1): implicated, IAGP PMID:16254435

Further genes annotated to more specific terms (2):
GHRH, GH1
